Organism: Mus musculus
Source: Enrichr library JASPAR PWM Mouse 2025
Set type: genes with a predicted binding motif of a transcription factor near the promoter
Resource: https://jaspar.elixir.no/

Genes (2500):
2510039O18Rik, A1bg, A1cf, Aadac, Aadacl2, Aadacl4, Aars2, Aasdhppt, Abat, Abca6, Abca7, Abcb1b, Abcb5, Abcc9, Abcd4, Abcf3, Abhd13, Abhd14a, Abhd14b, Abi2, Abi3bp, Acaa1a, Acaca, Acad10, Acad8,
Acbd3, Acbd5, Accsl, Ace2, Ccr9, Acod1, Acot4, Acp3, ACSM2B, Acsm3, Acsm4, Actbl2, Actl6b, Actr8, Adad2, Adam12, Adam20, Adam21, Adam28, Adam29, Adamts9, Adar, Adcy10, Adcy8, Adcyap1,
Add2, Add3, Adgb, Adgrf4, Adgrg4, Adgrl1, Adh7, Adra1b, Aebp2, Aga, Agbl2, Agbl3, Agl, Agtpbp1, Agtr1a, Agxt, Aicda, Aifm3, Akap17a, Akap3, Akap4, Akr1b1, Akr1b10, Akr1d1, Akr1e1,
Akt1s1, Akt2, Alas2, Aldh1l2, Aldh3a1, Aldh3b2, Aldh7a1, Aldoc, Alg2, Alg8, Alkal1, Alkbh1, Alkbh8, Aloxe3, Alpk3, Alyref, Amelx, Amigo1, Amtn, Angel2, Angptl1, Angptl3, Ankar, Ankle1, Ankra2,
Ankrd22, Ankrd37, Ankrd40cl, Ankrd44, Anks4b, Antxrl, Anxa10, Aoah, Aoc1, Ap1b1, Ap1g1, Ap1s3, Ap3b2, Ap3m2, Ap4e1, Ap4s1, Ap5m1, Apbb1ip, Apcs, Apex2, Apobec2, APOBEC3H, Apold1, Apool, Aqp4,
Aqp6, Aqp9, Aqr, Arap2, Arb2a, Areg, Arfgef3, Arhgap28, Arhgap29, Arhgap36, Arhgap6, Arhgap9, Arhgef12, Arhgef26, Arhgef33, Arhgef7, Arl11, Arl13a, Arl2bp, Arl8b, Arl9, Armcx1, As3mt, Asb12, Asb14,
Asb17, Asb4, Ascl3, Ascl4, Asdurf, Ash2l, Asic5, Aspn, Astl, Asz1, Atat1, Atf4, Atf7ip, Atg3, Atg4c, Atic, Atoh7, Atp13a3, Atp13a4, Atp2b4, ATP5MGL, Atp6ap2, Atp6v0d2, Atp6v1b2, Atp6v1c1,
Atp6v1h, Atp8a2, Atxn2, Aurkaip1, Aurkb, Aven, Avpr1a, Awat2, Axdnd1, B3galt9, B3glct, Baat, Bace1, Bace2, Banf2, Bank1, Baz2b, Bbs1, Bbs4, Bbs9, Bcap29, Bcl11b, Bcl2a1a, Bcl2l13, Bcl2l14,
Bcl2l15, Bcl2l2, Bcl7a, Bclaf3, Bean1, Bend6, Best3, Bhlhe41, Bhmt, Bicdl2, Blcap, Blzf1, Bmp10, Bmp5, BOD1L2, BOLA2B, Bola3, Borcs7, Borcs8, Bpifa1, Bpnt1, Brd3, Bri3bp, Brinp3, Brix1,
Brms1l, Btbd16, Btf3l4, Btla, Bub1, BUB1B-PAK6, Bysl, C1ql2, C1qtnf1, C1qtnf7, C1s1, C3ar1, C4a, C4bp, C8a, Ca4, Cabcoco1, Cabin1, Cables1, Cabs1, Cabyr, Cacna1a, Cacna1d, Cacna1e, Cacnb2,
Cacnb3, Cadm1, Calb1, CALML5, Caln1, Camk4, Capsl, Capstert, Capza1, Capza2, Cpb2, Card6, Cask, Casp1, Casp3, Casp9, Catsperb, Catspere1, Catsperg2, Cav3, Cbln4, Cbr1, Cby2, Ccdc107, Ccdc148,
Ccdc169, Ccdc17, Ccdc172, Ccdc179, Ccdc181, Ccdc184, Ccdc188, Ccdc198, Ccdc201, Ccdc3, Ccdc59, Ccdc66, Ccdc69, Ccdc73, Ccdc91, CCL21, CCL23, Ccl27a, Ccn6, Ccnb1ip1, Ccnb3, Ccnc, Ccndbp1, Ccng2, Ccr1,
Cct2, Cct4, CCZ1B, Cd101, Cd163, Cd200r1, Cd209b, Cd28, Cd300lg, Cd53, Cd69, Cd86, Cdadc1, Cdc20b, Cdc25a, Cdc25c, Cdc5l, Cdca7l, Cdh12, Cdh15, Cdh19, Cdh20, Cdk2ap2, Cdk4, Cdkal1,
CEACAM21, Cela3a, Cenpa, Cenpl, Cenpp, Cep128, Cep250, Cep70, Cep78, Cers6, Ces1g, CES2, Ces5a, Cetn1, Cetn2, Cetn3, Cfap107, Cfap126, Cfap157, Cfap206, Cfap210, Cfap263, Cfap52, Cfap70, Cfap96,
Cfhr1, Chaf1a, Champ1, Chchd4, Chd9, Chga, Chia1, Chic1, Chmp4c, Chordc1, Chrm2, Chrna5, Chrna6, Chrnb3, Cib1, Cimip1, Cipc, Cirbp, Ciroz, Cisd1, Ckap2, CKMT1B, Cks1b, CLCA4, Cldn12,
Cldn14, Cldn16, CLDN34, Clec10a, Clec12a, Clec12b, Clec16a, Clec1b, Clec2d, CLEC4C, Clec7a, Clec9a, Clhc1, Clic6, Clint1, Clk4, Clns1a, Clptm1l, Clrn1, Cltrn, Cmc4, Cmtm3, Cmtm6, Cmtr2, Cndp1,
Cnep1r1, Cnga1, Cngb3, Cnot10, Cnot11, Cnot6, Cntn3, Cntnap2, CNTNAP3C, Coa4, Coa6, Coasy, Cog3, Col16a1, Col25a1, Colec10, Colec11, Commd1, Commd2, Commd3, Commd4, Commd5, Copa, Copb1, Copb2,
Cops2, Cops3, Cops5, Cops8, Copz1, Coq3, Coq4, Coq7, Coq8b, Corin, Cox10, Cox17, Cox5a, Cox7a2, Cox7a2l, Cp, Cpa2, Cpa4, Cpap, Cplane2, Cpne2, Cpne8, Cpsf6, Cpvl, Cpxcr1,
Crebzf, Crisp1, Crisp2, Crisp3, Crispld1, Crx, Cryz, Csf3r, Csmd3, Csn1s1, Csnk2a2ip, Cspp1, Csrp1, Csta1, Cstf2t, CT45A10, CTAG1B, CTAGE9, Ctbs, Ctnnb1, Ctnnbip1, Ctps2, Ctsa, Ctse, Ctsk,
Ctso, Ctxn2, Cubn, Cul1, Cul2, Cul5, Cul9, Cwc22, Cwf19l2, Cxadr, Cxcl10, Cxcl3, Cxcl5, Cxcr1, Cxcr5, Cxxc1, Cxxc4, Cyb561a3, Cyb5a, Cyb5r1, Cylc1, Cylc2, CYP2A7, CYP2F1, Cyp2r1,
CYP3A5, Cyp4b1, CYP4F12, CYP4F2, CYP4F8, Cyp4v3, Dach2, Dad1, Dapk3, Dars2, Daw1, Dbr1, Dbt, Dcaf11, Dcaf17, Dcaf8, Dcbld1, Dclk1, Dclk2, Dclre1a, Dctn3, Dcx, Ddb2, Ddi2, Ddit4l,
Ddo, Ddx18, Ddx4, Ddx47, Ddx54, Ddx56, Ddx59, Defa6, DEFB105B, DEFB107A, DEFB110, DEFB113, DEFB116, DEFB118, DEFB121, DEFB124, DEFB135, DEFB136, DEFB4B, Dennd4a, Denr, Depdc1b, Depdc5, Derl1, Dgat2l6,
Dhdds, Dhdh, Dhrs3, Dhrs7c, Dhx29, Dipk1c, Dixdc1, Dkc1, Dkk1, Dlg1, Dmac2, Dmd, Dmtf1, Dna2, Dnaaf19, Dnah12, DNAH7, Dnah8, Dnai2, Dnaja1, Dnajb11, Dnajc10, Dnhd1, Dnpep, Dnph1,
Dntt, Dot1l, Dpep2, Dpp6, Dpp8, Dpy19l4, Dpy30, Drp2, Dr1, Dram1, Drc11l, Drc8, Drd4, Drgx, Dscam, Dsg1a, Dsg4, Dspp, Dst, Dstyk, Dtd1, Dtd2, Dtwd1, Dtx2, Dtymk,
Dusp21, Dync1i2, Dync2i1, Dynlrb1, Dynlt5, Dytn, E2f2, E2f4, E2f6, Ear3, Ebi3, Ebpl, Ece2, Eci2, Edem3, Edil3, Edn1, Efcab14, Efcab5, Efcab7, Efl1, Eftud2, Ehbp1, Ehd3, Ehf,
Eif1ax, Eif2ak1, Eif2ak4, Eif2d, Eif3e, Eif3f, Eif3j1, Eif3k, Eif4a2, Eif4a3, Eif4e, Eif4enif1, Eif5a2, Ell2, Elof1, Elovl7, Emc2, Eme1, Emilin1, Enam, Endod1, Endog, Endov, Enkur, Entpd4,
Entpd8, Eny2, Epcip, Epgn, Epha3, Epsti1, Eqtn, Erbin, Eri3, Erich5, Erlec1, Ermap, Ermard, Ermn, Ero1b, Erp27, Errfi1, Esr1, Esrrb, Evi2a, Exo1, Exoc1, Exosc4, F13b, F8a,
F9, Fabp2, Fabp5, Faf2, Faim, Fam117b, Fam124a, Fam151b, FAM156A, Fam161a, Fam170a, Fam171a1, Fam174b, Fam222b, Fam227b, Fam234b, FAM236B, Fam3a, Fam50b, Fancc, Fanci, Far2, Faxdc2, Fbln7, Fbn1,
Fbxl5, Fbxo17, Fbxo34, Fbxo43, Fbxo46, Fbxo47, Fbxw10, Fbxw2, Fbxw20, Fcrl1, Fdcsp, Fdft1, Fdxacb1, Fer1l5, Fer1l6, Fezf2, Fgf13, Fgf5, Fgf7, Flg, Fgfr1, Fgl1, Fhip1a, Fhit, Fhl5, Fign,
Fignl1, Fkbp14, Fkbp5, Fkbp8, Flg2, Flii, Fmo3, Fmr1nb, Fnbp4, Fndc7, Focad, Foxc2, Foxd1, Foxj3, Foxk1, Foxn3, Foxq1, Fpgt, Fpr1, Fpr2, Frk, Frmpd4, Fscb, Ftmt, Fto,
Fundc2, Fut8, Fyb1, Fyb2, Fyn, Fyttd1, G2e3, G6pc1, Gabarapl1, Gabrg1, Gabrr3, Gal3st3, Gal3st4, Galnt1, Galnt5, Gap43, Gapdh, Gapt, Garre1, Gast, Gatad1, Gatb, Gc, Gba1, Gbp2, Gbp4,
Gbp6, Gca, Gcnt1, Gdap1, Gdap1l1, Gemin6, Get1, Gfap, Gfral, Ggcx, Ggt5, Ghr, Gimap4, Gimap7, Ginm1, Gins3, Gipc3, Gjd4, Gje1, Glb1, Glipr1, Glipr1l1, Glipr1l2, Glmn, Glo1,
Glod4, Glra3, Glt6d1, Gltpd2, Glyat, Cycs, Gmnc, Gmps, Gnat3, Gnb5, Gng12, Gng2, GNG5B, Gnptab, Gnrh1, Golt1a, Gon7, Gosr2, Gp2, Gp6, Gpatch2, Gpatch3, Gpm6a, Gpn1, Gpr12,
Gpr141, Gpr18, Gpr22, Gpr85, Gprc5d, Gprc6a, Gramd1c, Grem2, Gria2, Gripap1, Grk2, Grm5, Grpel1, Grxcr2, Gsc, Gsdma, Gsdmc, Gstk1, Gstm3, Gstz1, Gtf2a2, Gtf2e2, Gtf2f2, GTF2H2C, Gtf2h4,
Gtpbp1, Gzmb, H2ab2, H2ac1, H2ac4, H2al3, H2bc13, H2bc15, H2bc4, H3Y2, H4C15, Habp4, Hal, Hamp, Hao1, Hapln1, Haus3, Haus5, Havcr1, Havcr2, HBA2, HBE1, Hbq1a, Hbs1l, Hc,
Hcfc2, Heatr3, Heatr5a, Hebp1, Hemk2, Herc6, Hexa, Hey1, Hey2, Hif1an, Hinfp, Hipk4, Hjurp, Hmgcll1, Hmmr, Hmox2, Hnmt, Hook1, Hook2, Hopx, Hormad2, Hoxb3, Hoxc12, Hoxc6, Hoxd11,
Hoxd8, Hp1bp3, Hps3, Hrk, Hs3st1, Hsbp1l1, Hscb, Hsd17b13, Hsd17b3, Hsd3b1, Hspa12b, Hspa9, Hspb6, Hspb9, Hspe1, Htd2, Htr2c, Huwe1, Iah1, Ibsp, Ica1l, Idh3a, Idh3g, Idi1, Idi2,
Ifi211, Ifi35, Ifit2, Ifna7, Ifnb1, Ifne, Ifng, Ift20, Ift70b, Ift80, Ift81, Igfn1, Igip, Igsf6, Igsf8, Ikbkg, Ikzf2, Il10, Il11ra1, Il17f, Il1a, Il1r1, Il1rap, Il1rl1, Il2,
Il20rb, Il21, Il22, Il33, Il34, Il36rn, Il5, Il5ra, Il6st, Impa1, Impg1, Ing3, Ing5, Inhca, Inpp4a, Insig2, Ints10, Ints3, Intu, Ipcef1, Ipmk, Ipo7, Ippk, Iqcb1, Iqcf1,
Iqcf6, Iqcg, Iqcm, Iqgap3, Irag2, Irf2bp1, Irgm1, Isca1, ISOC2, Itga10, Itgad, Itgal, Itgax, Itgb1bp2, Itih1, Itih2, Itih4, Itm2c, Ivd, Jagn1, Jarid2, Jchain, Jhy, Jmjd1c, Jph3,
Jpt2, Kansl1, Kantr, Kat2b, Katnal1, Kbtbd4, Kbtbd6, Kbtbd7, Kcnab1, Kcne1, Kcne4, Kcnh8, Kcnk2, Kcnmb3, Kctd1, Kctd14, Kctd18, Kctd5, Kdelr2, Kdm2b, Kdm4c, Kdm5d, Kdm6b, KHDC1L, Khdrbs2,
KIAA0408, KIAA0825, KIAA1958, Kif18a, Kif20b, Kif2a, Kif4-ps, Kifap3, Kiss1, Klb, Klf17, Klhdc8b, Klhl15, Klhl20, Klhl32, Klhl7, Klk1, Klk6, Klrb1, Klrc1, Klrd1, Klrk1, Knl1, Kpna1, Krt20,
Krt24, Krt25, Krt28, Krt33a, KRTAP10-11, KRTAP13-2, KRTAP13-3, Krtap24-1, Krtap27-1, Krtap3-3, Krtap4-1, KRTAP4-12, KRTAP4-3, KRTAP4-5, Krtap5-2, Ksr2, Kti12, Ktn1, Kxd1, L3mbtl4, Lama2, Lamb3, Lamtor5, Larp4, Larp4b,
Larp7, Lce1m, Lcor, Ldlr, Leap2, Lekr1, Leng8, Lgals3, Lgals8, Lgi2, Lhx9, Lig4, Lipf, Liph, Lipi, Lipk, Lipm, Lipt2, Lix1, Lmbrd2, Lmln, Lmnb1, Lmo2, Lmod3, Lnp1,
Lnx1, LOC107987479, LOC112694756, Lonp2, LPA, Lpar6, Lpgat1, Lpin2, Lpo, Lrif1, Lrig3, Lrrc10, Lrrc19, Lrrc27, Lrrc39, Lrrc40, Lrrc49, Lrrc66, Lrrc9, Lrriq1, Lrriq4, Lrrn3, Lrrtm3, Lrrtm4, Lrtm3,
Lsm14a, Lsm6, Lum, Ly6g5c, Ly6l, LY6S, Ly9, Ly96, Lyg1, Lyg2, Lypd3, Lypla1, Lyrm2, Lyve1, Lztr1, M1ap, M6pr, Macc1, Mad1l1, Magea10, Mageb16, Mageb18, Mageb5, MAGEC3, Magix,
Mal2, Manbal, Mansc1, Map3k8, Map4k1, Map6, Mapk14, Marchf7, Marcks, Mark3, Mat1a, Matcap1, Matn2, Matr3, Mbd3l1, MBD3L5, Mboat4, Mc2r, Mc3r, Mcm3, Mcoln1, Mctp1, Mcts1, Mcur1, Mdc1,
Mdfic2, Med11, Med19, Med20, Med27, Med6, Med9, Medag, Mef2c, Mei4, Meikin, Meis1, Mepce, Mepe, Metap1, Metrn, Mettl15, Mettl21c, Mettl24, Mettl25, METTL2B, Mettl8, Mfap1a, Mfn1, Mfsd12,
Mgam2-ps, Mgmt, Mgp, Mib1, Micu1, Minar2, Mindy4, Mindy4b-ps, Miox, MIURF, Mkrn2, Mlh3, Mlip, Mlkl, Mlycd, Mmd, Mmd2, Mmp12, Mmp13, Mmp25, Mmp27, Mmp7, Mnat1, Mnd1, Mob4,
Mogat1, Morc3, Mpc1l, Mpg, Mphosph8, Mpo, Mppe1, Mpz, Mre11a, Mrgprx1, Mrm3, Mro, Mroh2b, Mroh8, Mrpl1, Mrpl13, Mrpl16, Mrpl32, Mrpl35, Mrpl4, Mrpl40, Mrpl41, Mrps10, Mrps22, Mrps31,
Mrps5, Mrps6, Ms4a3, Ms4a5, MS4A6A, Ms4a8a, Msantd4, Msantd5, Msn, Msr1, Msrb2, Mstn, Msx2, Mt3, Mtap, Mtcl3, Mterf2, Mtfr1, Mtfr2, Mthfd1, Mtmr14, Mtrex, Mttp, Muc15, Mug2,
Musk, Myb, Mybpc1, Mycbp, Myef2, Myh10, Myh13, Myh15, Myh7b, Myh8, Myo1e, Myo5b, Myog, Myot, Myrfl, Myt1l, Naa35, Naf1, Nanos2, Nans, Nat8, Nbas, Nbdy, Ncapd2, Nckap5,
Ndfip2, Ndst4, Ndufa12, Ndufb7, Ndufs3, Ndufs7, Neb, Necap1, Nedd1, Nedd9, Nek3, Nek4, Neo1, Neu3, Neu4, Neurod2, Neurod4, Neurod6, Neurog2, Nfat5, Nfia, Nfkbie, Nfyc, Nhlh2, Nhlrc2,
Nicn1, Nipsnap3a, Nkap, Nkiras2, Nkx2-5, Nlrp12, Nlrp14, Nlrp4e, Nlrp5, Nlrp9b, Nme5, Nms, Nono, Nox4, Nphp1, Npr2, Nps, Npvf, Npy1r, Nr1h4, Nrk, Nrsn1, Nsdhl, Nt5m, Ntn1,
Nucks1, Nudcd2, Nudt1, Nuf2, Nufip2, Nup155, Nup160, Nup43, Nupr1, Nutf2, Nutm1, Nxt2, Oas1b, Oasl2, Ocel1, Odad3, Odam, Ofd1, Ogfrl1, Ogn, Ogt, Olfm3, Olfm4, Olr1, Ooep,
Oosp1, Opalin, Opn5, Or10a2, Or10a3, Or10a4, Or10ad1, OR10AG1, Or10c1, Or10d3, Or10g3, Or10g6, Or10g9, OR10H2, OR10H3, Or10q1, Or10w1, Or10x1, Or10z1, Or11g2, Or11h4, Or11h7, OR11L1, OR12D3, Or13a1,
Or13c3, Or13d1, Or13g1, Or13j1, OR14A2, OR14C36, Or14j1, OR1A2, Or1b1, OR1I1, Or1j1, Or1j4, Or1n1, Or1s2, OR2A1, Or2a14, Or2a25, OR2A4, Or2a5, Or2ag2, OR2AJ1, OR2AK2, OR2AP1, Or2c1, Or2d2,
Or2f2, Or2h1, Or2i1, OR2J2, Or2k2, Or2l13, OR2L8, Or2t1, Or2t35, OR2T5, Or2t6, OR2T7, Or2v2, Or2w1, Or2w3, Or2y1, Or3a1, Or4a15, OR4A16, Or4a47, Or4b1, Or4c11, Or4c12, Or4c15, OR4C16,
Or4c3, OR4C45, OR4C46, OR4C6, Or4d10, Or4d5, Or4e1, Or4f15, Or4f17, OR4F29, Or4f6, Or4k1, Or4k15, Or4k2, Or4l1, Or4n5, Or4p4, Or4s2, OR4X2, Or51a7, Or51b4, Or51b6, OR51C1, Or51e2, Or51f1,
Or51f2, Or51i1, Or51q1, OR51V1, Or52a5, Or52b2, Or52b6, Or52e2, Or52e4, Or52j3, Or52n2, Or52n4, Or52n5, Or52r1, Or56a3, Or56a4, Or56b1, Or56b2, OR56B4, Or5a1, OR5A2, OR5AC2, Or5al1, Or5an1, Or5ap2,
Or5ar1, Or5as1, Or5b12, OR5B2, Or5b21, Or5b3, Or5c1, Or5d14, Or5d16, Or5d18, Or5d3, OR5F1, OR5H15, Or5i1, OR5K2, Or5k3, OR5K4, OR5L1, OR5M1, Or5m11, Or5m3, Or5m8, Or5m9, OR5P2, OR5P3,
OR5T2, OR5T3, OR5W2, Or6a2, Or6c1, Or6c2, Or6c3, Or6c65, Or6c70, Or6c74, Or6c75, Or6c76, Or6f1, Or6k2, Or6k3, Or6k6, Or6n2, Or6x1, OR7A17, OR7D4, OR7E24, OR7G1, OR7G2, OR7G3, Or8a1,
Or8b12, Or8b3, Or8b8, Or8d1, Or8d2, OR8G3, OR8G5, OR8H3, Or8i2, Or8j3, Or8k1, Or8k3, OR8K5, OR8U1, Or8u3, Or9a2, Or9g4, OR9G9, OR9H1, Or9i1, Or9k2, Or9q1, Or9q2, Ormdl2, Osbpl7,
Osr2, Otub2, Otud6b, Otx2, Ovch2, Ovgp1, Oxgr1, Oxnad1, P2ry10, P2ry12, Paip2b, Pakap, Pam16, Pan3, Panx3, Papola, Papolb, Pappa, Pard6g, Parp2, Parp4, Pcbd2, Pcbp4, Pcdh17, Pcdha1,
Pcdha11, Pcdha12, Pcdha2, Pcdha3, Pcdha4, Pcdha5, Pcdha8, Pcdha9, Pcdhac2, Pcdhb1, Pcdhb11, Pcdhb12, Pcdhb15, Pcdhb16, Pcdhb3, Pcdhb4, Pcdhb5, Pcdhb6, Pcdhb7, Pcdhb9, Pcdhga10, Pcdhga11, Pcdhga12, Pcdhga3, Pcdhga7,
Pcdhga8, Pcdhgb1, Pcdhgb2, Pcdhgb5, Pcdhgb7, Pck1, Pcmtd2, Pcp2, Pcyt1b, Pdcd7, Pde5a, Pde6h, Pdhx, Pdia6, Pdk4, Pdpr, Pdss1, Pdzd11, Pebp4, Pecam1, Peds1, Peli1, Percc1, Pex7, Pfas,
Pfdn1, Pfkm, PGAM4, Pgap1, Pgcka1, Pglyrp1, Pgm1, Phactr1, Phex, Phf10, Phf11, Phospho2, Phox2b, Phyhipl, Pi4k2b, Pigb, Pigm, Pigs, Pigt, Pigu, Pih1d1, Pik3c2g, Pik3c3, Pik3cg, Pik3r4,
Pip4p2, Pirt, Pja1, Pkig, Pkmyt1, Pla1a, Pla2g1b, Pla2g4a, Pla2g4c, Plac1, Plac8, Plagl1, Plcd4, Plcg2, Pld3, Plekha5, Plekha8, Plekhm3, Plekhs1, Plet1, Plin4, Plk4, Plpp3, Plppr2, Plscr1,
Plscr4, Plxdc2, Plxna2, Pm20d1, Pmch, Pmel, Pmepa1, Pmp2, Pnisr, Pnkd, Pnma8a, Pno1, Pnpla8, Poc1b, Poc5, Pofut3, Pole2, Poln, Polr1a, Polr1b, Polr1e, Polr1f, Polr1g, Polr2d, Polr3b,
Polr3d, Polr3e, Pom121l12, Popdc3, Pot1a, Potefam1, Pou1f1, Pou2af2, Pou6f2, Pp2d1, Ppa2, PPAN-P2RY11, Ppargc1a, Ppil1, Ppp1r14b, Ppp1r1c, Ppp1r3a, Ppp2cb, Ppp6r2, Ppt1, PRAMEF7, Prdm8, Prdx5, Prepl, Prex2,
Primpol, Prkab1, Prkci, Prkcsh, Prl, Prlr, Prmt2, Prnp, Proc, Prodh2, Prorp, Proser3, Proz, Prpf40b, Prpf8, Prr11, Prr14, Prr15, Prr18, PRR23B, Prr32, Prss2, Prss27, Prss57, Prss58,
Psat1, Psen2, Pskh1, Psma2, Psma7, Psmb4, Psmb6, Psmb7, Psmc3, Psmc6, Psmd11, Psmd13, Psmd14, Psme1, Psme2, Ptbp2, Ptch2, Ptdss2, Pter, Pth2r, Ptk2, Ptprb, Ptprc, Ptprq, Ptrhd1,
Pum2, Pum3, Pvr, Pxdn, Pmp22, Pxt1, Pxylp1, Pzp2, Qrfpr, Qrsl1, Qtrt2, R3hcc1l, Rab18, Rab27b, Rab33b, Rab36, Rab38, Rab39b, Rab3gap1, Rab6a, Rabif, Racgap1, Rad17, Rad18, Rad21l,
Rad51ap2, Rad51b, Radil, Radx, Raet1e, Rag2, Ranbp3l, Rarb, RASA4B, Rasal3, Rasef, Rasgrf2, Rasgrp3, Rasl11a, Rasl12, Raver1, Rbis, Rbm11, Rbm17, Rbm19, Rbm24, Rbm25, Rbm8a, Rbms2, Rbmxl1,
RBMY1D, Rbpms2, Rcbtb2, Rdh14, Rdh16, Reck, REG1A, REG1B, Rep15, Rere, Retnlb, Rfc2, Rfc5, RFPL4AL1, Rfxank, RGL4, Rgs18, Rgs20, Rgs21, Rgs6, Rgs7bp, Rhag, Rhbdf2, Rhog, Rilpl2,
Rimoc1, Rassf4, Rint1, Riok2, Riox2, Ripply2, Rita1, Rlbp1, Rlig1, Rmdn1, Rmdn2, Rnase12, Rnase6, Rnaseh2b, Rnasel, Rnf11, RNF113A, Rnf128, Rnf17, Rnf19a, Rnf212, Rnf25, Rnf7, Rnf8, Rnft2,
Rnpc3, Rora, Ros1, Rpap1, Rpap2, Rpf1, Rpf2, Rpgrip1, Rpgrip1l, Rpl15, Rpl22l1, Rpl27, Rpl28, Rpl29, Rpl3, Rpl35, Rpl35a, Rpl36, Rpl38, Rplp1, Rplp2, Rpn2, Rpp14, Rprml, Rps19bp1,
Rps6ka3, Rps9, Rrad, Rrs1, Rsbn1, Rsl1d1, Rtl3, Rtl8c, Rtraf, Rttn, Rubcn, Rubcnl, Runx2, Rwdd3, S100a9, Sae1, Sall4, Samd15, Samd3, Samd9l, Samm50, Samsn1, Sass6, Saxo2, Saxo5,
Saysd1, Scamp2, Cd36, Scfd1, Scg2, Scin, Scml2, Scn2a, Scn3a, Scrn1, Scrn2, Scyl3, Sdcbp, Sdf2, Sdhaf4, Sec16b, Sec61b, Secisbp2l, Sel1l2, Sele, Selenbp1, Selenon, Sema3a, Sema3c, Senp2,
Senp7, Sepsecs, Septin1, Septin11, SERF1A, Serinc2, Serpina1f, SERPINA3, Serpinb10, Serpinb11, Serpinb13, Serpinb2, SERPINB3, Serpinb6a, Serpinb7, Serpinb8, Serpinb9, Serpini2, Setd6, Sf3a3, Sfmbt1, Sfmbt2, Sfpq, Sfswap, Sp5,
Sgcg, Sgcz, Sgk1, Sgo1, SGO2, Sgpp2, Sh2d1b1, Sh3bgrl, Shcbp1, Shld3, Shoc1, Shprh, Siah3, Siglecl1, Sil1, Sipa1l2, Sirpb1a, Ska1, Skida1, Slc10a2, Slc11a2, Slc12a1, Slc14a2, Slc15a5, Slc17a6,
Slc19a1, Slc1a7, Slc22a1, Slc22a14, SLC22A9, Slc24a1, Slc25a14, Slc25a18, Slc25a20, Slc25a38, Slc25a42, Slc25a46, Slc25a5, Slc26a1, Slc26a3, Slc26a8, Slc27a2, Slc28a1, Slc28a2, Slc29a1, Slc2a7, Slc34a1, Slc35a2, Slc35a5, Slc35b2,
Slc35f6, Slc38a1, Slc38a11, Sat2, Slc38a5, Slc39a10, Slc39a12, Slc39a3, Slc43a1, Slc48a1, Slc4a10, Slc51b, SLC60A2, Slc6a2, Slc6a20b, Slc6a5, Slc6a9, Slc7a4, Slc9a4, Slc9b1, SLC9C2, SLCO1A2, SLCO1B1, SLCO6A1, Slf1,
SLFN11, SLFN12L, Slit3, Slitrk6, Slk, Slu7, SLX1A, Slx4, Slx9, Smarcad1, Smim12, Smim14, Smim18, Smim30, Smim31, Smim40, Smim44, Smox, Smpdl3a, Smu1, Smyd4, Snai2, Snapc5, Snca, Snd1,
Snrnp27, Snrnp35, Snrnp48, Snrpb2, Snrpc, Snrpd2, Snx21, Snx4, Soat1, Socs6, Sp8, Spag6, Spam1, Spart, Spata13, Spata17, SPATA31D4, SPATA31F1, Spata31h1, Spata4, Spata7, Spats2l, Spcs2, Spcs3, SPDYE21,
SPIN2B, Spink1, Spink13, Spink5, Spink7, Spink8, SPINK9, Spint4, Spmip1, Spmip2, Spmip8, Spock3, Spop, Spring1, Spry1, Sqor, Srarp, Srfbp1, Sri, Srp19, Srp54a, Srsf1, Srsf11, Ssbp3, Ssr2,
Ssr4, Sst, SSX4B, St7l, St8sia3, Stap1, Stard5, Steap3, Steap4, Steep1, Stk25, Stk26, Stk36, Stk40, Stpg4, Strit1, Stx17, Stx6, Styx, Sub1, Sucla2, Suclg1, Sulf1, Sult1b1, SULT1C3,
SULT1C4, Sult1e1, Sult2a1, Sumf1, Supt16, Susd6, Sycp3, Syngr1, Synpo2, Syt12, Syt4, Sytl5, Taar5, TAAR8, Tada2a, Taf1b, Taf9, Tafa2, Tagap, Tamm41, Tapbp, TAS2R10, TAS2R13, TAS2R14, Tas2r142-ps5,
Tas2r146-ps1, TAS2R4, TAS2R41, Tax1bp1, Tbc1d1, Tbc1d21, Tbc1d32, Tbccd1, Tbcel, Tcaim, Tceanc, Tcerg1, Tchhl1, TCL1B, TCP11X1, Tdo2, Tdrd12, Tecta, Teddm1a, Tek, Ten1, Tenm4, Tent2, Tent5d, Tex13d,
Tex15, Tfeb, Tfec, Tfpi2, Tgm7, Themis, Thumpd3, Thyn1, Tigd2, Timm17a, Timm21, Timm22, Timm9, Tinag, Tle3, Tln2, Tlr3, Tlr4, Tlr6, Tlr8, Tm4sf19, Tm4sf4, Tm9sf3, Tm9sf4, Tmbim1,
Tmc3, Tmco2, Tmco4, Tmco6, Tmed2, Tmem100, Tmem116, Tmem126a, Tmem128, Tmem14a, Tmem167, Tmem19, Tmem192, Tmem212, Tmem213, Tmem217, Tmem225, Tmem236, Tmem260, Tmem35a, Tmem35b, Tmem38b, Tmem39a, Tmem45a, Tmem52,
Tmem52b, Tmem63c, Tmem70, Tmem71, Tmem87b, Tmpo, Tmppe, Tmprss11a, Tmprss11e, Tmprss11f, Tmprss15, Tmprss7, TMSB4Y, Tmt1a, Tmx1, Tmx2, Tnfaip1, Tnfrsf11b, Tnfrsf19, Tnfsf15, Tnfsf4, Tnk2, Tnmd, Tnrc6a, Tomm70a,
Top3b, Topbp1, Tor1aip2, TP63, Tpbg, Tpd52l2, Tpm3, Tpp2, Tprg1, Tpst1, Tpst2, Trappc13, Trappc2, Trappc3l, Trat1, Trem2, Treml2, Trim10, Trim2, Trim24, Trim26, Trim43b, Trim5, Trim52, Trim58,
TRIM6-TRIM34, Trim60, Trim61, Trmu, Troap, Trp53rkb, Trpc6, Trpc7, Trpm8, Tshb, Tslp, Tspyl1, Tspyl4, TSSK1B, Ttc21b, Ttc29, Tti2, Ttpal, Ttr, TUBA3C, Tvp23a, Tyms, Tyr, Tyrp1, Ubd,
Ube2a, Ube2c, Ube2k, Ube3a, Ubl4a, Ubqln2, Ubr7, Ubxn2a, Ubxn4, Uchl3, Ufsp2, Ugt1a6a, Ugt1a7c, Ugt2a1, Ugt2a2, Ugt2a3, Unc13c, Ung, Uqcrc1, Urm1, Ush2a, Usp2, Usp25, Usp45, Usp9y,
Utp15, Utp23, Utp3, Vangl2, Vapb, Vegfd, Veph1, Vkorc1, VN1R4, VN1R5, Vpreb1a, Vps25, Vps39, Vps41, Vps53, Vps72, Vrk1, Vtn, Vwa5a, Vwc2l, Vwf, Vxn, Wbp2nl, Wdr27, Wdr36,
Wdr37, Wdr43, Wdr49, Wdr62, Wdr70, Wdtc1, Wfdc11, Wipf2, Wipi2, Wnt8a, Wrap73, Wrn, Wscd1, Wscd2, Xbp1, Xcl1, Xiap, Xirp2, Xrcc2, Xrcc5, Yars2, Yif1b, Yipf1, Yipf4, Ylpm1,
Ypel1, Ythdc2, YY1AP1, Zbbx, Zbtb11, Zbtb12, Zbtb22, Zbtb37, Zc3hc1, Zc4h2, Zcchc13, Zcwpw1, Zcwpw2, Zdhhc13, Zdhhc18, Zfhx2, Zfp143, Zfp217, Zfp239, Zfp30, Zfp42, Zfp503, Zfp507, Zfp521, Zfp536,
Zfp541, Zfp553, Zfp57, Zfp661, Zfp711, Zfp74, Zfp750, Zfp775, Zfp804a, Zfp879, Zfyve27, Zkscan1, Zkscan5, Zkscan8, Zmynd15, ZNF121, ZNF160, ZNF174, ZNF233, ZNF25, ZNF282, ZNF334, ZNF34, ZNF358, ZNF383,
ZNF384, ZNF397, ZNF429, ZNF519, ZNF582, ZNF597, ZNF605, ZNF606, ZNF665, ZNF724, ZNF77, ZNF778, ZNF780A, Znf83, ZNF845, ZNF892, Zpld1, Zranb2, Zscan12, Zscan25, Zscan5b, Zswim8, Zw10

Gene set: PAX7
